Organism: Canis lupus familiaris
Source: Gene Ontology annotations
Aspect: biological process
Evidence codes: IEA electronic annotation

Genes annotated directly (3):
- CRHBP (corticotropin releasing hormone binding protein): involved in, IEA
- NEK7 (NIMA related kinase 7): involved in, IEA
- STK39 (serine/threonine kinase 39): involved in, IEA

GO term: cellular response to potassium ion
Any process that results in a change in state or activity of a cell (in terms of movement, secretion, enzyme production, gene expression, etc.) as a result of a potassium ion stimulus.
Identifier: GO:0035865
Synonyms: cellular response to K+ ion; cellular response to potassium
Parent terms: is a response to potassium ion; is a cellular response to metal ion
